Gene set: GOMF_ARACHIDONATE_MONOOXYGENASE_ACTIVITY
Species: Mus musculus
Database: MSigDB 2026.2.Mm, GO molecular function
Description: arachidonate monooxygenase activity
Exact source: GO:0008391

Members (49):
- Cyp2j13 (cytochrome P450, family 2, subfamily j, polypeptide 13)
- Cyp2c23 (cytochrome P450, family 2, subfamily c, polypeptide 23)
- Cyp4a29 (cytochrome P450, family 4, subfamily a, polypeptide 29)
- Cyp2b10 (cytochrome P450, family 2, subfamily b, polypeptide 10)
- Cyp2c65 (cytochrome P450, family 2, subfamily c, polypeptide 65)
- Cyp4f18 (cytochrome P450, family 4, subfamily f, polypeptide 18)
- Cyp4a10 (cytochrome P450, family 4, subfamily a, polypeptide 10)
- Cyp2j5 (cytochrome P450, family 2, subfamily j, polypeptide 5)
- Cyp2j6 (cytochrome P450, family 2, subfamily j, polypeptide 6)
- Cyp2b19 (cytochrome P450, family 2, subfamily b, polypeptide 19)
- Cyp2c37 (cytochrome P450, family 2. subfamily c, polypeptide 37)
- Cyp2f2 (cytochrome P450, family 2, subfamily f, polypeptide 2)
- Cyp2c66 (cytochrome P450, family 2, subfamily c, polypeptide 66)
- Cyp2c67 (cytochrome P450, family 2, subfamily c, polypeptide 67)
- Cyp2c40 (cytochrome P450, family 2, subfamily c, polypeptide 40)
- Cyp4f15 (cytochrome P450, family 4, subfamily f, polypeptide 15)
- Cyp4f14 (cytochrome P450, family 4, subfamily f, polypeptide 14)
- Cyp4a12b (cytochrome P450, family 4, subfamily a, polypeptide 12B)
- Cyp2d22 (cytochrome P450, family 2, subfamily d, polypeptide 22)
- Cyp2c54 (cytochrome P450, family 2, subfamily c, polypeptide 54)
- Cyp2c29 (cytochrome P450, family 2, subfamily c, polypeptide 29)
- Cyp2c39 (cytochrome P450, family 2, subfamily c, polypeptide 39)
- Cyp2a4 (cytochrome P450, family 2, subfamily a, polypeptide 4)
- Cyp2t4 (cytochrome P450, family 2, subfamily t, polypeptide 4)
- Cyp4f40 (cytochrome P450, family 4, subfamily f, polypeptide 40)
- Cyp4a30b (cytochrome P450, family 4, subfamily a, polypeptide 30b)
- Cyp2b9 (cytochrome P450, family 2, subfamily b, polypeptide 9)
- Cyp4a31 (cytochrome P450, family 4, subfamily a, polypeptide 31)
- Cyp1a2 (cytochrome P450, family 1, subfamily a, polypeptide 2)
- Cyp2j9 (cytochrome P450, family 2, subfamily j, polypeptide 9)
- Cyp2j12 (cytochrome P450, family 2, subfamily j, polypeptide 12)
- Cyp2s1 (cytochrome P450, family 2, subfamily s, polypeptide 1)
- Cyp1a1 (cytochrome P450, family 1, subfamily a, polypeptide 1)
- Cyp2e1 (cytochrome P450, family 2, subfamily e, polypeptide 1)
- Cyp1b1 (cytochrome P450, family 1, subfamily b, polypeptide 1)
- Cyp4a12a (cytochrome P450, family 4, subfamily a, polypeptide 12a)
- Cyp2c69 (cytochrome P450, family 2, subfamily c, polypeptide 69)
- Cyp2c68 (cytochrome P450, family 2, subfamily c, polypeptide 68)
- Cyp2c38 (cytochrome P450, family 2, subfamily c, polypeptide 38)
- Cyp2j8 (cytochrome P450, family 2, subfamily j, polypeptide 8)
- Cyp2a12 (cytochrome P450, family 2, subfamily a, polypeptide 12)
- Cyp4a32 (cytochrome P450, family 4, subfamily a, polypeptide 32)
- Cyp2a5 (cytochrome P450, family 2, subfamily a, polypeptide 5)
- Cyp2c55 (cytochrome P450, family 2, subfamily c, polypeptide 55)
- Cyp2b23 (cytochrome P450, family 2, subfamily b, polypeptide 23)
- Cyp2c50 (cytochrome P450, family 2, subfamily c, polypeptide 50)
- Cyp4a14 (cytochrome P450, family 4, subfamily a, polypeptide 14)
- Cyp2j11 (cytochrome P450, family 2, subfamily j, polypeptide 11)
- Cyp2j7 (cytochrome P450, family 2, subfamily j, polypeptide 7)
